Organism: Mus musculus
Source: Gene Ontology annotations
Aspect: cellular component
Evidence codes: IBA biological aspect of ancestor; IEA electronic annotation; ISO sequence orthology

Genes annotated directly (3):
- Taf9 (TATA-box binding protein associated factor 9): part of, ISO
- Znhit3 (zinc finger, HIT type 3): part of, IBA
- Znhit6 (zinc finger, HIT type 6): part of, IBA; IEA; ISO

Genes annotated directly: part of, IEA; ISO (4):
Nop56, Nop58, Nufip1, Pih1d1

GO term: pre-snoRNP complex
A ribonucleoprotein complex that contains a precursor small nucleolar RNA (pre-snoRNA) and associated proteins, and forms during small nucleolar ribonucleoprotein complex (snoRNP) assembly. Pre-snoRNP complexes may contain proteins not found in the corresponding mature snoRNP complexes.
Identifier: GO:0070761
Synonyms: pre-small nucleolar ribonucleoprotein complex
Parent terms: is a ribonucleoprotein complex
